Organism: Rattus norvegicus
Source: Rat Genome Database disease ontology annotations
Evidence codes: ISO sequence orthology

Genes annotated directly (1):
- D2hgdh (D-2-hydroxyglutarate dehydrogenase): ISO from OMIM; ISO from ClinVar PMID:16037974

Disease: D-2-hydroxyglutaric aciduria 1
A D-2-hydroxyglutaric aciduria that has material basis in homozygous or compound heterozygous mutation in D2HGDH on 2q37.3.
Identifier: DOID:0111351
Synonyms: D2HGA1; D2HGDH-RELATED CONDITION
Parent terms: is a D-2-hydroxyglutaric aciduria; is a autosomal recessive disease
